Compound: PD218943
Species: Homo sapiens
Database: Probes & Drugs

Targets (5):
- HTR3D (5-hydroxytryptamine receptor 3D): biochemical pActivity 5.9; cellular pActivity 5.9
- HTR3A (5-hydroxytryptamine receptor 3A): biochemical pActivity 5.9; cellular pActivity 5.9
- HTR3B (5-hydroxytryptamine receptor 3B): biochemical pActivity 5.9; cellular pActivity 5.9
- HTR3E (5-hydroxytryptamine receptor 3E): biochemical pActivity 5.9; cellular pActivity 5.9
- HTR3C (5-hydroxytryptamine receptor 3C): biochemical pActivity 5.9; cellular pActivity 5.9
